gastroenteritis
Xenopus laevis, Alliance of Genome Resources disease annotations

A gastrointestinal system infectious disease that involves inflammation of the lining of the stomach and small and large intestines, which is caused by viruses, bacteria, or parasites. Chemicals and drugs also cause gastroenteritis. The symptoms include diarrhea, loss of appetite, nausea, vomiting, cramps, and discomfort in the abdomen.

Identifier: DOID:2326
Synonyms: gastroenteritides; infectious colitis, enteritis and gastroenteritis
Parent terms: is a gastrointestinal system disease; is a Inflammation
Child terms with annotated genes: inflammatory bowel disease (151); mucositis (1); gastritis (9); diverticulitis (4); appendicitis (2); Enterocolitis (8); Enteritis (2)
Evidence codes: IEA electronic annotation

Associated genes (2):
- tgfa.S (transforming growth factor alpha S homeolog): implicated via orthology, IEA based on TGFA (Hsa)
- tgfa.L (transforming growth factor alpha L homeolog): implicated via orthology, IEA based on TGFA (Hsa)

Further genes annotated to more specific terms (165):
acsm3.L adam17.L adam17.S adipoq.L adipoq.S agt.L agt.S alpi.2.L alpi.L ano6.L apln.L apln.S apoa4.L apoa4.S aqp7.L aqp7.S arg1.L arpc1b.L arpc1b.S atg16l1.L atg16l1.S atp4b.L atp4b.S b2m.L b2m.S
becn1.L bglap.S bnip3.L bnip3.S bpi.4.L brinp3.L brinp3.S cd40.L cd40.S cdkn1a.L cdkn1a.S chrna7.L chrna7.S cldn1.L cldn1.S col1a1.L col1a1.S col6a3.L col6a3.S crp.2.L crp.2.S crp.4.L crp.L csf3.L csf3.S
cxcl8a.L cxcl8a.S cxcr3.L cxcr3.S cxcr4.L cxcr4.S cyp24a1.L cyp24a1.S cyp3a5.L duox2.L duox2.S egfr.L egfr.S esr2.L f13a1.L f13a1.S f2.L f2.S fga.L fga.S fgf10.L fgf10.S fgf23.2.L fgf23.2.S fgf23.L
fgf23.S fgf7.L fgf7.S fut2.L fut2.S gc.S gpx1.L gpx1.S gpx2.L gpx2.S gstm1.S gstt1.L hbegf.L hbegf.S hnmt.L hnmt.S hpgd.L hpgd.S hspa4.L hspa4.S hspa5.L hspa5.S htra1.L htra1.S ifng.L
ifng.S igf1r.L igf1r.S igf2.L igf2.S il10.L il10.S il10ra.L il10ra.S il10rb.L il10rb.S il21r.L il21r.S il6.L il6.S irf5.L irf5.S jak2.L jak2.S kdr.L kdr.S lrrk2.L mbl2.L mki67.L mki67.S
mthfr.L mthfr.S mtrr.L npsr1.L ocln.L ocln.S parp1.L pbrm1.L pdgfb.L pdgfb.S prf1.L ptger4.L ptger4.S ptpn22.L sell.L sell.S selp.L selp.S serpina1.L serpina1.S serpine1.L serpine1.S slc11a1.L slc22a5.L slc6a4.L
slc6a4.S slc6a4l.L slc6a4l.S stat3.L tgfb1.L tgfb1.S tnf.L tnf.S tpmt.L vegfa.L vegfa.S vip.L vip.S vipr1.L vipr1.S
